Iron uptake and transport
Homo sapiens, miEAA, miRPathDB Reactome mature

microRNAs (12):
hsa-miR-130a-3p, hsa-miR-130b-3p, hsa-miR-301a-3p, hsa-miR-301b-3p, hsa-miR-3666, hsa-miR-4295, hsa-miR-454-3p, hsa-miR-519c-3p, hsa-miR-651-3p, hsa-miR-653-5p, hsa-miR-6822-3p, hsa-miR-92a-1-5p
